Organism: Homo sapiens
Source: Harmonizome dataset GeneSigDB Published Gene Signatures
Set type: PubMedID
Association: gene-PubMedID associations by PubMedID of publication reporting gene signature
Measurement: association by data aggregation

Genes (28):
- COL1A2 (collagen type I alpha 2 chain)
- RPF1 (ribosome production factor 1 homolog)
- AOC3 (amine oxidase copper containing 3)
- FEM1B (fem-1 homolog B)
- FDX1 (ferredoxin 1)
- PLA2G4C (phospholipase A2 group IVC)
- PSMD12 (proteasome 26S subunit, non-ATPase 12)
- LARS2 (leucyl-tRNA synthetase 2, mitochondrial)
- COX7A1 (cytochrome c oxidase subunit 7A1)
- APOC1 (apolipoprotein C1)
- CHERP (calcium homeostasis endoplasmic reticulum protein)
- ZFYVE26 (zinc finger FYVE-type containing 26)
- SAFB2 (scaffold attachment factor B2)
- KPNB1 (karyopherin subunit beta 1)
- HLA-DPA1 (major histocompatibility complex, class II, DP alpha 1)
- PPFIA1 (PPFI scaffold protein A1)
- ZNF79 (zinc finger protein 79)
- NUP62 (nucleoporin 62)
- SAFB (scaffold attachment factor B)
- C1S (complement C1s)
- KHSRP (KH-type splicing regulatory protein)
- EIF4G3 (eukaryotic translation initiation factor 4 gamma 3)
- APOE (apolipoprotein E)
- VWF (von Willebrand factor)
- FYCO1 (FYVE and coiled-coil domain autophagy adaptor 1)
- A2M (alpha-2-macroglobulin)
- CARD10 (caspase recruitment domain family member 10)
- GOSR1 (golgi SNAP receptor complex member 1)

Gene list: 17786710-Table2
Study: PMID:17786710
Link: http://genesigdb.org/genesigdb/signaturedetail.jsp?signatureId=17786710-Table2
